regulation of protein import into nucleus (GO:0042306)
Homo sapiens, miEAA, GO Annotations indirect mature

microRNAs (63):
hsa-let-7i-5p, hsa-miR-106a-5p, hsa-miR-1180-3p, hsa-miR-122-5p, hsa-miR-1285-3p, hsa-miR-130a-3p, hsa-miR-144-3p, hsa-miR-146a-5p, hsa-miR-15b-5p, hsa-miR-17-5p, hsa-miR-185-5p, hsa-miR-19b-3p, hsa-miR-205-3p, hsa-miR-21-5p, hsa-miR-211-5p, hsa-miR-218-5p, hsa-miR-224-5p, hsa-miR-24-3p, hsa-miR-29b-1-5p, hsa-miR-29b-3p, hsa-miR-30a-3p, hsa-miR-30d-3p, hsa-miR-30e-3p, hsa-miR-3187-5p, hsa-miR-324-3p,
hsa-miR-33a-3p, hsa-miR-3663-3p, hsa-miR-369-3p, hsa-miR-370-5p, hsa-miR-374a-5p, hsa-miR-374b-5p, hsa-miR-375-3p, hsa-miR-378a-5p, hsa-miR-378g, hsa-miR-422a, hsa-miR-4307, hsa-miR-4314, hsa-miR-4328, hsa-miR-4486, hsa-miR-4760-3p, hsa-miR-5189-5p, hsa-miR-548c-3p, hsa-miR-5692b, hsa-miR-5692c, hsa-miR-5696, hsa-miR-574-3p, hsa-miR-579-3p, hsa-miR-590-5p, hsa-miR-612, hsa-miR-615-3p,
hsa-miR-633, hsa-miR-6500-3p, hsa-miR-663a, hsa-miR-664a-3p, hsa-miR-664b-3p, hsa-miR-668-3p, hsa-miR-6721-5p, hsa-miR-675-5p, hsa-miR-6860, hsa-miR-744-5p, hsa-miR-8081, hsa-miR-93-5p, hsa-miR-944
